Compounds and their targets, DrugCentral
Organism: Homo sapiens

raltegravir: CCR1 (pKi 8.3; gpcr)
mogamulizumab: CCR4 (antibody binding; mechanism of action; gpcr)
maraviroc: CCR5 (antagonist; mechanism of action; pKd 7.6; gpcr); SLC47A1 (pIC50 4.76; transporter)
abametapir: CCR5 (pEC50 5.64; gpcr); CCR1 (pEC50 4.8; gpcr); CCR8 (pEC50 5.12; gpcr)
tafasitamab: CD19 (antibody binding; mechanism of action; pKd 9.39; surface antigen)
loncastuximab tesirine: CD19 (antibody binding; mechanism of action; surface antigen)
alefacept: CD2 (inhibitor; mechanism of action; surface antigen)
inotuzumab ozogamicin: CD22 (antibody binding; mechanism of action; pKd 9.7; membrane receptor)
moxetumomab pasudotox: CD22 (binding agent; mechanism of action; pKd 8.2; membrane receptor)
avelumab: CD274 (antibody binding; mechanism of action; cd molecules)
durvalumab: CD274 (antibody binding; mechanism of action; cd molecules)
atezolizumab: CD274 (antibody binding; mechanism of action; pKd 9.39; cd molecules)
gemtuzumab ozogamicin: CD33 (antibody binding; mechanism of action; surface antigen)
daratumumab: CD38 (antibody binding; mechanism of action; pKd 8.22; tumour-associated antigen)
isatuximab: CD38 (binding agent; mechanism of action; pKd 9.7; tumour-associated antigen)
muromonab-CD3: CD3E (antibody binding; mechanism of action; surface antigen); CD3G (antibody binding; mechanism of action; surface antigen); CD3D (antibody binding; mechanism of action; surface antigen)
ibalizumab: CD4 (antibody binding; mechanism of action; membrane receptor)
alemtuzumab: CD52 (antibody binding; mechanism of action; surface antigen)
abatacept: CD80 (inhibitor; mechanism of action; pKd 7.92; surface antigen); CD86 (inhibitor; mechanism of action; pKd 7.92; surface antigen)
belatacept: CD80 (inhibitor; mechanism of action; surface antigen); CD86 (inhibitor; mechanism of action; surface antigen)
inqovi: CDA (inhibitor; mechanism of action; pIC50 6.39; enzyme)
ribociclib: CDK2 (pIC50 4.12; kinase); CDK6 (inhibitor; mechanism of action; pIC50 7.409; kinase); CDK4 (inhibitor; mechanism of action; pIC50 8; kinase)
benzoin: CES1 (pKi 5.14; enzyme); CES2 (pKi 5.65; enzyme)
crofelemer: CFTR (inhibitor; mechanism of action; pIC50 5.155; ion channel); ANO1 (inhibitor; mechanism of action; pIC50 5.187; ion channel)
elexacaftor: CFTR (mechanism of action; pEC50 7.15; ion channel)
lumacaftor: CFTR (pharmacological chaperone; mechanism of action; pEC50 6.456; ion channel)
tezacaftor: CFTR (pharmacological chaperone; mechanism of action; pEC50 6.57; ion channel)
ivacaftor: CFTR (positive modulator; mechanism of action; pEC50 8.52; ion channel)
irofulven: CHEK2 (kinase)
cycrimine: CHRM1 (antagonist; mechanism of action; gpcr)
octatropine methylbromide: CHRM1 (antagonist; mechanism of action; gpcr); CHRM3 (antagonist; mechanism of action; gpcr)
diphemanil: CHRM1 (antagonist; mechanism of action; gpcr); CHRM3 (antagonist; mechanism of action; gpcr)
isopropamide: CHRM1 (antagonist; mechanism of action; gpcr); CHRM3 (antagonist; mechanism of action; gpcr)
oxyphencyclimine: CHRM1 (antagonist; mechanism of action; gpcr); CHRM3 (antagonist; mechanism of action; gpcr)
tridihexethyl: CHRM1 (antagonist; mechanism of action; gpcr); CHRM3 (antagonist; mechanism of action; gpcr)
oxyphenonium: CHRM1 (antagonist; mechanism of action; gpcr); CHRM3 (antagonist; mechanism of action; gpcr); CHRM4 (antagonist; pKi 9.84; gpcr)
clidinium: CHRM1 (antagonist; mechanism of action; gpcr); CHRM3 (antagonist; mechanism of action; pKi 9.6; gpcr)
carbenicillin: CHRM1 (pIC50 5.37; gpcr); CHRM3 (pIC50 5; gpcr)
imidafenacin: CHRM1 (pKb 8.384; gpcr); CHRM3 (antagonist; mechanism of action; pKb 9.499; gpcr)
minaprine: CHRM1 (pKi 4.77; gpcr); ACHE (pIC50 4.07; enzyme)
